Organism: Homo sapiens
Source: DSigDB
Evidence: PubChem bioassay activity

Targets (5):
- ABCB1 (ATP binding cassette subfamily B member 1)
- CACNA1H (calcium voltage-gated channel subunit alpha1 H)
- DRD2 (dopamine receptor D2)
- GMNN (geminin DNA replication inhibitor): Potency 0.2311 uM
- TAAR1 (trace amine associated receptor 1): EC50 4.308 uM

Compound: Antazoline hydrochloride
